Organism: Homo sapiens
Source: ChEA3 tissue library, prostate
Content: genes co-expressed with the factor in samples of this tissue

Co-expressed genes (300):
ZNF829 ZNF570 ZNF268 ABCC13 SCAI USP17L11 ZNF793 MCF2L2 SHISA9 TOGARAM2 ZNF850 MAB21L3 ADAMTSL3 LRRC57 ZNF285 ZNF141 MTND4P21 ZNF665 PGM5P2 HERC2P5 ZNF382 ZNF713 CACNA1A AC152010.1 ZNF347
DYNC2H1 ASB3 ZNF66 HERC2P8 CEP295 SPINK9 ZNF556 SULT1B1 ZBTB25 PARP15 OR5AN2P KCNE4 KPNA5 SLC9A4 TMEM182 ZNF234 FAM228B IFT81 VN1R4 MTCO3P7 STK3 L2HGDH ETFBKMT ZNF766 CNOT4P1
TBC1D32 ZNF844 TBC1D8B ZC3H11D ORC4 CFAP54 HAUS3 TMEM45A CYSLTR1 SPP2 ZKSCAN3 BLOC1S6 CDC27P3 MIPOL1 SPEF2 RBM28 UGGT2 OTOG RPS6KA5 N4BP2 RP5-905H7.6 ASTN2 AP001342.1 ZNF70 CCDC144A
KIR3DX1 HTN1 ATP9B ZNF568 ZDHHC15 OR8J2 ZNF426 OSBPL9P1 ANKRD30BP2 ZNF788P KIAA1328 HTRA4 TOR1AIP2 RP11-321E2.9 ZNF567 NKAP CEP112 ABCC9 EYS CCDC122 ZNF506 RP11-111A24.1 TRIM72 ZNF573 TAF8
KRTAP21-4P FCAR ZFP14 KRTAP6-3 RP11-47I22.4 SRD5A1 GEMIN6 DUX4L12 CCDC90B INTU FSIP2 ZNF85 NME7 ZNF431 WDPCP CACNG8 FRK FTO SLC35E3 OR9G9 FRG2 RNFT2 CCDC144BP ZNF226 ZNF470
ZNF891 GPALPP1 TEX9 CTD-2245F17.3 USP17L17 ACBD7 ASMT RPAP2 ZNF519 DLEU1 GOLGA8R ZSCAN30 RP11-749H20.3 POLK OR7C2 ITPRID1 CRYBB2P1 SAG ZNF675 RP11-373N22.4 CEP290 REXO1L1P XKR9 ZNF396 TMEM192
ZNF557 USP17L21 RP11-111M22.2 KYNU MTO1 CRPPA RP11-81B23.1 OR7E26P ARHGAP22 AS3MT ZNF616 PUS7L MAPKAPK5 SLC4A8 EFCAB3 KCNV1 SPATA31D5P ALG11 ATP10B RAD51D WHAMMP3 ZNF527 KCNJ5 AC136352.1 KLHL33
PCSK5 ANKRD36BP2 RIF1 AC026348.1 ZNF283 TFPI FAM241A SLC60A2 MTND6P16 KIF6 RPGRIP1L SCAPER CORIN PCDHA4 CATSPERG GLIPR1L2 AC062016.2 RNASE9 RGPD3 AC004062.2 ZNF471 C4orf36 LDHAL6CP OR4A14P ZNF493
MGAT4C ZNF383 GSG1 ABRAXAS1 RPP14 SFT2D2 ANKS4B FGF5 C8orf34 ZNF549 ZBTB8A ATM ZNF554 ZNF280D RP11-435I3.1 CA5A ZNF583 VTI1A ZNF667 NIBAN3 PGBD4 KLRD1 ZNF100 SMAD2 OPHN1
MTCO1P49 OR2AI1P ZNF566 RP4-669B10.6 ZCCHC8 AJ239321.3 DCDC1 OR7E94P TMEM212 CCDC125 NEDD4 ZNF37BP LCLAT1 ZNF791 ESCO1 CPLANE1 CNDP1 CCDC7 OR4C5 KCNJ6 TRAPPC2 NOPCHAP1 PPIP5K2 AP1M1 ARHGEF9
FBXO22 ZNF562 MYLK3 ZFP30 FGF13 BCLAF3 UEVLD RP11-530I17.2 TMEM106B ZNF546 KRABD5 RP3-359N14.1 GIGYF2 CALN1 ARL10 RP5-1000K24.2 FAM227A MMS22L METTL2B AL023806.1 TPH2 CRYZL1 RPL7L1P4 PDZD9 KRTAP15-1
MLANA XRCC2 PDCL3P1 RP11-153M7.3 TBCK ZNF670-ZNF695 MORC4 PHF3 RP3-403A15.5 RUFY2 TYW5 RP11-618I10.1 ZNF200 MOBP INO80C ZFP82 TMOD2 TCAF2 TADA2A RP11-307A17.2 ZNF445 ZNF8 ODF2L POU2AF1 SOX6

Transcription factor: ZNF221 (zinc finger protein 221)
